# protein localization to paranode region of axon

Organism: Bos taurus
Source: Gene Ontology annotations
Aspect: biological process
Evidence codes: IEA electronic annotation

A cellular protein localization process in which a protein is transported to, or maintained at, the paranode region of an axon.

Genes annotated directly (1):
- CNTNAP1 (contactin associated protein 1): involved in, IEA

Identifier: GO:0002175
Synonyms: protein localisation to paranode region of axon
Parent terms: is a protein localization to axon
